Organism: Homo sapiens
Source: miEAA, GO Annotations indirect mature

microRNAs (9):
hsa-miR-106b-5p, hsa-miR-155-5p, hsa-miR-17-5p, hsa-miR-20a-5p, hsa-miR-20b-5p, hsa-miR-21-5p, hsa-miR-519d-3p, hsa-miR-93-5p, hsa-miR-96-5p

microRNA set: deoxycytidyl transferase activity (GO:0017125)
